Gene list: PROTRIPTYLINE
Species: Homo sapiens
Database: Harmonizome dataset DGIdb Drug Targets 2026
Description: An organic tricyclic compound that has formula C19H21N. (Chemical Entities of Biological Interest Ontology, CHEBI_8597)
Link: https://dgidb.org/results?searchType=drug&searchTerms=PROTRIPTYLINE
Set type: drug
Association: protein-drug associations by data aggregation and curation
Measurement: association by data aggregation

Genes (7):
SLC6A2 SLC6A4 THPO NFKB1 DRD1 CYP2D6 HSD17B10
